Relations of Homo sapiens VPS9D1-AS1 in curated interaction databases, through Pathway Commons

VPS9D1-AS1 interacts with SPOP (BioGRID) [PMID 29996942].